# PLASMA CELL

Organism: Homo sapiens
Source: Enrichr library ARCHS4 Tissues
Set type: genes most highly and specifically expressed in a cell line or tissue across uniformly processed public RNA-seq samples
Resource: http://amp.pharm.mssm.edu/archs4

Genes (2315):
AAAS, AARS1, ABCA10, ABCA11P, ABCB9, ABCC11, ABCC2, ABCD2, ABCF3, ABCG2, ABHD14A-ACY1, ABITRAM, ABRA, ACAD11, ACCS, ACO2, ACOT6, ACOXL, ACP2, ACP5, ACRBP, ACSL5, ACTBP6, ACTG1P1, ACTG1P10,
ACTG1P11, ACTG1P14, ACTG1P2, ACTG1P22, ACTR3C, ACTR8, ACVR1C, ACY3, ADAM19, ADAM21P1, ADAM28, ADAMTS7P4, ADAP2, ADCK1, ADGRF3, ADGRG5, ADHFE1, ADM2, ADORA2A, ADPRH, ADRB2, ADTRP, AGA, AGAP5, AGBL3,
AGBL5, AIF1L, AIFM2, AIFM3, AIG1, AIM2, AKAP3, AKR1A1, ALDH18A1, ALDH1L2, ALDOB, ALG10, ALG12, ALG14, ALG1L13P, ALG1L1P, ALG1L2, ALG1L9P, ALG5, ALG6, ALKBH1, ALKBH3, ALKBH8, ALOX15P2, ALOX5,
ALOX5AP, AMD1P3, AMIGO2, AMPD1, ANAPC10, ANAPC13, ANG, ANGEL1, ANKAR, ANKK1, ANKRA2, ANKRD13C-DT, ANKRD19P, ANKRD20A10P, ANKRD20A11P, ANKRD20A4P, ANKRD20A5P, ANKRD20A8P, ANKRD31, ANKRD36BP2, ANKRD37, ANKRD39, ANKRD42, ANKRD46, ANKRD53,
ANKRD7, ANO9, ANXA2R, APOBEC2, APOBEC3B, APOBEC3C, APOBEC3D, APOBEC3F, APOBEC3G, APOBEC3H, APOL1, APOL3, APOM, AQP11, AQP3, ARAF, ARB2BP, AREG, ARF4P1, ARFGAP3, ARHGAP18, ARHGAP19-SLIT1, ARHGAP25, ARHGAP42, ARHGEF19,
ARHGEF35, ARHGEF5, ARIH2OS, ARL1, ARMC2, ARMC7, ARMCX3, ARMCX5, ARMCX7P, ARRDC5, ARSG, ARV1, ARX, ASB12, ASB14, ASB15, ASB9P1, ASH2LP1, ASPHD2, ASS1, ASTE1, ATF5, ATG4A, ATG4C, ATOSA,
ATP10D, ATP5F1AP2, ATP5F1AP7, ATP5F1EP2, ATP5MC2P3, ATP6V1C2, ATP6V1E2, ATP6V1G2-DDX39B, ATPSCKMT, ATRAID, AURKC, AXDND1, B3GALT4, B3GNT9, B4GALT1, B4GALT3, B9D1, BAK1, BANK1, BATF2, BBS12, BBS9, BCAS1, BCKDHA, BCL2,
BCL2L10, BCL2L11, BCORL1, BEND7P1, BET1, BET1L, BEX5, BFSP2, BHLHA15, BHLHE41, BIK, BIN2, BIRC3, BLNK, BLOC1S3, BLOC1S5-TXNDC5, BMF, BMI1, BMP6, BMP8A, BMP8B, BMS1P10, BMS1P11, BMS1P12, BMS1P13,
BMS1P15, BMS1P16, BMS1P4, BMS1P7, BMS1P8, BNIP1, BNIP3P4, BNIP3P41, BNIP3P5, BOLA2, BORA, BORCS7-ASMT, BRCA2, BRCC3P1, BRIX1P1, BRMS1, BRMS1L, BSCL2, BSPRY, BST2, BTD, BTF3L4P2, BTG2, BTK, BTLA,
BTN1A1, BTN2A2, BTN3A1, BTN3A2, BTN3A3, BTNL2, BUD23, C10orf143, C1DP5, C1GALT1C1, C1GALT1C1L, C1orf74, C1QB, C1QTNF9B, C20orf96, C4A, C4B, C4B_2, CA5BP1, CA7, CABLES1, CABP7, CACYBPP2, CADPS2, CALCB,
CALML4, CALR3, CAP2P1, CAPN12, CAPN14, CAPN3, CARD16, CARNS1, CASP1, CASP10, CASTOR1, CATSPER3, CAV1, CBFA2T3, CBLN3, CBX7, CBY2, CCDC110, CCDC121, CCDC126, CCDC134, CCDC144BP, CCDC15, CCDC167, CCDC175,
CCDC183, CCDC191, CCDC28A, CCDC39, CCDC69, CCDC7, CCL25, CCL3, CCNB3, CCND3P1, CCNE1, CCNHP1, CCNI2, CCNJP2, CCPG1, CCR2, CCR3, CCR5, CCRL2, CCSER1, CCT6B, CD180, CD19, CD1D, CD200R1,
CD27, CD274, CD300A, CD38, CD40, CD48, CD53, CD5L, CD79A, CD79B, CD86, CD9, CDC20P1, CDC26, CDC27P1, CDC37P1, CDC42P5, CDC42P6, CDC6, CDK14, CDK2AP2, CDK5, CDK5RAP3, CDKL4, CDKN2C,
CDNF, CDPF1, CDR1, CDRT4, CEACAM1, CEACAM21, CEACAMP3, CELA1, CENPCP1, CENPS, CEP128, CEP295NL, CERKL, CES3, CETN4P, CETP, CFAP119, CFAP53, CFAP57, CFAP91, CFL1P5, CGRRF1, CHAC1, CHAC2, CHADL,
CHCHD4, CHCHD4P3, CHCHD6, CHID1, CHMP4C, CHODL, CHRNB1, CHST15, CHURC1-FNTB, CIAO2A, CIB3, CIBAR2, CIDEB, CIMAP2, CIMIP2A, CISD2, CISH, CKAP2P1, CLCA4, CLCC1, CLDN14, CLEC18B, CLECL1, CLIC2, CLIC5,
CLPTM1L, CLVS1, CLYBL, CMAHP, CMC4, CNBD2, CNKSR1, CNN3P1, CNPPD1, CNTD1, CNTN4, CNTN5, CNTNAP3P1, COBLL1, COCH, COG6, COL11A2, COL24A1, COL4A3, COL4A4, COL6A4P1, COL6A4P2, COL9A2, COLQ, COMMD3,
COMMD3-BMI1, COPG1, COPZ2, COX5BP7, COX7BP2, CPNE5, CR2, CRACR2B, CRADD, CREB3, CREB3L2, CREB3L4, CRELD1, CRYBA4, CRYBB1, CRYBG3, CRYL1, CRYZ, CSF2RB, CSGALNACT1, CSH1, CSPG4P5, CSRNP1, CST6, CT55,
CTAGE15, CTBP2P4, CTBP2P6, CTHRC1, CTRB2, CTSH, CTSO, CTSS, CTSW, CUBNP2, CUTC, CXCR2P1, CXCR3, CXCR4, CYB561D2, CYB5D1, CYB5R1, CYB5R2, CYBB, CYP20A1, CYP26A1, CYP27B1, CYP2R1, CYP4F25P, CYP4F29P,
CYP4F35P, CYRIA, CYTH4, CYTIP, DAPP1, DAXX, DCLRE1A, DCP1B, DCPS, DCST2, DCT, DDIAS, DDOST, DDTL, DDX12P, DDX43, DDX50P2, DDX55P1, DENND10P1, DENND1B, DENND2C, DENND2D, DENND5B, DENND6B, DEPTOR,
DERL1, DERL2, DERL3, DHFRP2, DHRS7, DHX58, DIPK1A, DLEC1, DLX4, DMRTC1, DMRTC1B, DNAH3, DNAH8, DNAJB9, DNAJC12, DNAJC25, DNAJC28, DNAJC3, DNAJC5B, DOC2GP, DOLK, DPCD, DPEP1, DPEP2, DPEP3,
DPH2, DPM3, DPPA5P4, DQX1, DRC2, DRC9, DSN1, DTNB, DUS2, DUSP22, DUSP26, DUSP5, DUX4L50, DXO, DYNLRB2, DYRK4, E2F5, EAF2, EBAG9, EBLN1, ECE2, EDEM1, EDEM2, EEF1A1P1, EEF1A1P3,
EEF1A1P34, EEF1AKMT1, EEF1DP5, EEF1GP4, EEF1GP5, EEF1GP8, EEF2KMT, EFCAB13, EFCAB7, EFNA1, EFNA3, EFNA4, EGR1, EHD3, EID3, EIF1P7, EIF2AK3, EIF2S2P4, EIF4BP2, EIF4BP7, EIF4EP1, ELAC1, ELL2, ELL2P1, ELOCP28,
ELOVL3, EMC2, EMC7, EMC9, EME1, EMILIN3, EML5, EML6, ENAM, ENO2, ENOX2, ENPP3, ENPP4, ENPP5, ENPP6, ENPP7, ENTPD3, ENTPD7, EPOR, ERAP2, ERAS, ERG28, ERGIC2, ERGIC3, ERICH6,
ERLEC1, ERLN, ERMARD, ERP29, ESR1, ESR2, ESRP1, ETFRF1, ETV2, EVI2A, EVI2B, EXD2, EYA2, F8, FA2H, FAABTP, FAAH2, FABP4, FAHD2B, FAHD2CP, FAM106A, FAM106C, FAM114A1, FAM114A2, FAM117A,
FAM133DP, FAM13A, FAM149A, FAM156B, FAM170A, FAM174A, FAM177B, FAM186B, FAM204BP, FAM209A, FAM209B, FAM227B, FAM24B, FAM27B, FAM30B, FAM30C, FAM32BP, FAM47E-STBD1, FAM86B1, FAM86C1P, FAM86C2P, FAM86EP, FAM86FP, FAM86HP, FAM86JP,
FAM90A1, FANCA, FANCG, FARS2, FASTKD3, FATE1, FBP1, FBXL22, FBXO10, FBXO16, FBXO32, FBXO36P1, FBXO4, FBXO47, FBXO6, FBXO8, FBXW4P1, FBXW7, FCER2, FCGR2B, FCGR2C, FCRL1, FCRL2, FCRL3, FCRL5,
FCRLA, FDXACB1, FER1L4, FGD2, FICD, FKBP11, FKBP2, FKBP7, FKBPL, FLI1, FLT3, FMO4, FMO6P, FNDC3A, FNDC3B, FNTB, FOLR2, FOSB, FOXH1, FREM3, FRG1BP, FRG1EP, FRG1JP, FRZB, FTLP2,
FTSJ1, FUOM, FUT3, FUT6, FZD6, GAB1, GABRR2, GALK2, GALNT12, GALT, GAPDHP62, GAS2, GBA1, GBA3, GCDH, GCNA, GCSAM, GDF7, GEMIN7, GEMIN8, GEMIN8P4, GFI1, GGT1, GH1, GHRL,
GIPC3, GIPR, GJB7, GLB1, GLCCI1, GLDC, GLRXP3, GLS2, GLT8D1, GLYCTK, GM2A, GMPPA, GMPPB, GNAT2, GNB3, GNG7, GNL3LP1, GNMT, GOLGA2P8, GOLGA5, GOLGA8S, GOLM2P1, GOLPH3L, GORAB, GORASP2,
GOSR2, GPAT2, GPATCH1, GPR15, GPR160, GPR183, GPR19, GPR22, GPR55, GPR75-ASB3, GPRC5D, GPRC6A, GPS2P1, GPSM3, GPX7, GRAMD1C, GRB7, GRHL1, GRIK4, GRIP1, GRK6P1, GSTM2, GSTM4, GSTP1P1, GSTT2,
GSTT2B, GTF2H2C_2, GTF2IRD1P1, GTSF1, GUCA1A, GUCY2D, GUSBP4, GVINP1, GYG1P1, GYG1P3, GYPE, H1-12P, H1-3, H2AB1, H2AC18, H2AC8, H2BC12L, H2BC3, H2BC4, H2BC8, H2BP6, H3C1, H3C6, H4C16, HACL1,
HARBI1, HAUS6P1, HAX1, HBD, HCLS1, HDAC9, HDDC3, HELQ, HEPHL1, HERC2P10, HERC2P7, HERC5, HERPUD1, HESX1, HEY2, HHAT, HID1, HIGD1C, HIRIP3, HLA-DOB, HLA-DQB2, HLA-K, HMBS, HMCES, HMGB3P22,
HMGN1P28, HMGN2P15, HNRNPA1P24, HNRNPA1P70, HNRNPA1P76, HOOK1, HORMAD2, HOXA1, HOXA6, HOXA7, HOXB4, HOXB7, HRK, HS3ST4, HSD17B6, HSD17B7P2, HSD17B8, HSH2D, HSP90AB2P, HSP90B3P, HSPA13, HSPA1L, HSPD1P9, HSPE1-MOB4, HTATSF1P2,
HTR1DP1, HTR4, HYLS1, ICAM1, ICAM2, ICAM3, ICAM4, IDNK, IFI27L1, IFI35, IFIH1, IFNAR1, IFNG, IFNLR1, IFT43, IFT70B, IGF1, IGFLR1, IGHA1, IGHA2, IGHD, IGHE, IGHEP2, IGHG1, IGHG2,
IGHG3, IGHG4, IGHGP, IGHM, IGHV1-12, IGHV1-14, IGHV1-17, IGHV1-18, IGHV1-2, IGHV1-24, IGHV1-3, IGHV1-45, IGHV1-46, IGHV1-58, IGHV1-67, IGHV1-69, IGHV1-69-2, IGHV1OR15-1, IGHV1OR15-2, IGHV1OR15-4, IGHV1OR15-6, IGHV1OR15-9, IGHV1OR16-1, IGHV2-26, IGHV2-5,
IGHV2-70, IGHV3-11, IGHV3-13, IGHV3-15, IGHV3-16, IGHV3-19, IGHV3-20, IGHV3-21, IGHV3-22, IGHV3-23, IGHV3-25, IGHV3-29, IGHV3-30, IGHV3-33, IGHV3-35, IGHV3-36, IGHV3-38, IGHV3-41, IGHV3-42, IGHV3-43, IGHV3-47, IGHV3-48, IGHV3-49, IGHV3-52, IGHV3-53,
IGHV3-6, IGHV3-60, IGHV3-62, IGHV3-63, IGHV3-64, IGHV3-65, IGHV3-66, IGHV3-7, IGHV3-71, IGHV3-72, IGHV3-73, IGHV3-74, IGHV3-75, IGHV3-79, IGHV3OR15-7, IGHV3OR16-12, IGHV3OR16-13, IGHV3OR16-15, IGHV3OR16-8, IGHV3OR16-9, IGHV4-28, IGHV4-31, IGHV4-34, IGHV4-39, IGHV4-4,
IGHV4-55, IGHV4-59, IGHV4-61, IGHV5-51, IGHV5-78, IGHV6-1, IGHV7-27, IGHV7-34-1, IGHV7-56, IGHV7-81, IGHVII-31-1, IGHVIII-38-1, IGKC, IGKV1-12, IGKV1-13, IGKV1-16, IGKV1-17, IGKV1-27, IGKV1-33, IGKV1-37, IGKV1-39, IGKV1-5, IGKV1-6, IGKV1-8, IGKV1-9,
IGKV1D-12, IGKV1D-13, IGKV1D-16, IGKV1D-17, IGKV1D-27, IGKV1D-33, IGKV1D-35, IGKV1D-37, IGKV1D-39, IGKV1D-42, IGKV1D-43, IGKV1D-8, IGKV1OR-2, IGKV1OR1-1, IGKV1OR10-1, IGKV1OR2-1, IGKV1OR2-108, IGKV1OR2-11, IGKV1OR2-118, IGKV1OR2-6, IGKV1OR2-9, IGKV1OR22-1, IGKV1OR9-1, IGKV2-18, IGKV2-24,
IGKV2-26, IGKV2-29, IGKV2-30, IGKV2-4, IGKV2-40, IGKV2D-18, IGKV2D-24, IGKV2D-26, IGKV2D-28, IGKV2D-29, IGKV2D-30, IGKV2D-40, IGKV2OR2-2, IGKV2OR22-4, IGKV3-11, IGKV3-15, IGKV3-20, IGKV3-7, IGKV3D-11, IGKV3D-15, IGKV3D-20, IGKV3D-7, IGKV3OR2-268, IGKV4-1, IGKV5-2,
IGKV6-21, IGKV6D-21, IGKV7-3, IGLC1, IGLC2, IGLC3, IGLC4, IGLC5, IGLC6, IGLC7, IGLCOR22-1, IGLL1, IGLL3P, IGLL5, IGLV1-36, IGLV1-40, IGLV1-41, IGLV1-44, IGLV1-47, IGLV1-50, IGLV1-51, IGLV1-62, IGLV10-54, IGLV2-11, IGLV2-14,
IGLV2-18, IGLV2-23, IGLV2-28, IGLV2-33, IGLV2-34, IGLV2-5, IGLV2-8, IGLV3-1, IGLV3-10, IGLV3-12, IGLV3-13, IGLV3-16, IGLV3-19, IGLV3-21, IGLV3-22, IGLV3-25, IGLV3-27, IGLV3-9, IGLV4-3, IGLV4-60, IGLV4-69, IGLV5-37, IGLV5-45, IGLV5-48, IGLV5-52,
IGLV6-57, IGLV7-43, IGLV7-46, IGLV8-61, IGLV9-49, IGLVI-56, IGLVI-63, IGLVI-70, IGLVIVOR22-2, IGSF22, IKBKE, IKZF1, IKZF3, IL10RA, IL10RB, IL12A, IL15RA, IL16, IL22, IL23A, IL26, IL2RG, IL36A, IL5RA, ILDR1,
IMMP2L, ING3, INMT-MINDY4, INSIG2, INSR, INTS12, IQCB1, IQCH, IRAG2, IRAK2, IRF2, IRF4, IRF5, ISG20, ISL2, ITFG2, ITGA4, ITGA6, ITGA8, ITGAE, ITGB7, ITM2A, ITPR3, ITPRIP, IZUMO4,
JCHAIN, JMJD7, JRKL, JSRP1, KBTBD3, KBTBD4, KBTBD8, KCNA2, KCNA3, KCNAB1, KCND1, KCNE2, KCNH2, KCNIP2, KCNJ1, KCNJ10, KCNMB3, KCNN3, KCNQ5, KCP, KCTD14, KDELR3, KDF1, KDM4D, KDM8,
KHDC1L, KHK, KIAA0040, KIAA1217, KIF19, KIR3DL2, KIZ, KLF2, KLF6, KLHDC1, KLHDC7B, KLHDC8A, KLHDC9, KLHL14, KLHL27, KLHL32, KLHL6, KLK1, KLRF1, KMO, KNOP1P4, KNOP1P5, KRABD2, KRT10-AS1, KRT18P26,
KRT18P34, KRT18P5, KRT18P55, KRT18P61, KRT18P7, KRT19P2, KRT8P34, KRTAP16-1, KRTCAP2, KRTCAP3, KYAT1, LACTB2, LAMP3, LAMP5, LAP3P2, LARP1B, LAX1, LBHD1, LCN8, LDAH, LDHAP4, LDHAP7, LEFTY2, LEKR1, LGMNP1,
LHFPL1, LILRB1, LIN37, LIN7B, LIN9, LIPF, LMAN1, LMAN2, LMAN2L, LMBRD1, LMF1, LNP1, LOXL4, LRGUK, LRIF1, LRRC23, LRRFIP1P1, LRRIQ3, LRRN1, LRTM3, LSM10, LTA, LTK, LTO1P1, LY75,
LY86, LY9, LY96, LYARP1, LYG1, LYG2, LYPD6B, LYRM9, LYSMD3, LZTFL1, MAFIP, MAGEA9B, MAGEB2, MAGEC2, MAGEH1, MAGT1, MAJIN, MAMSTR, MAN1A1, MANBAL, MANEA, MANEAL, MAP10, MAP3K1, MAP3K19,
MAPK13, MATN1, MB21D2, MBL1P, MBNL2, MC4R, MCEE, MCTP2, MDP1, MED27, MED28P3, MED31, MED7, MED8, MEF2C, MEI1, MEIG1, MERTK, METAP1D, METTL1, METTL18, METTL21EP, METTL25, METTL4, MFAP3L,
MFSD11, MFSD1P1, MFSD2A, MGAT3, MICB, MICOS10P3, MID2, MIF4GD, MINAR1, MIP, MIR1199, MIS12, MISFA, MIXL1, MKRN9P, MKS1, MKX, MLKL, MMUT, MOB3C, MOSPD1, MOXD1, MPC1, MPV17L2, MROH8,
MROH9, MRPL36, MRPL37P1, MRPL40, MRPL40P1, MRPL49, MRPL55, MRPS15P1, MRPS18A, MRPS31, MRPS31P2, MRPS31P4, MS4A1, MSL3B, MSLN, MSMP, MST1P2, MSTO1, MSTO2P, MT1F, MTARC2, MTATP6P27, MTCO1P4, MTCO2P27, MTCYBP18,
MTCYBP3, MTFP1, MTFR1, MTHFS, MTIF3, MTMR8, MTMR9LP, MTND2P40, MTND5P1, MTND5P10, MTND5P2, MTND6P18, MTRNR2L3, MTUS1, MUC12, MUC16, MUCL3, MUL1, MYBL2, MYCBP, MYEOV, MYH15, MYL12BP2, MYL2, MYL4,
MYO5B, MYO5BP2, MYOT, MZB1, NAA80, NAALADL1, NACA3P, NAGA, NAGLU, NAGS, NANOGP5, NANS, NAT1, NAT9, NBEAP3, NBPF20, NCBP2L, NCF1B, NCF4, NCSTN, NDUFAB1P1, NDUFV2P1, NECAP1P2, NEDD8-MDP1, NEDD9,
NEFLP1, NEK3, NEMP2, NEU1, NEXMIF, NFATC2, NHEJ1, NIF3L1, NINJ2, NIP7P3, NIPAL4, NKAPP1, NLRP11, NLRP14, NLRP4, NLRP7, NME1-NME2, NMNAT1P1, NMRK1, NOD2, NPC2, NPIPB15, NPIPB6, NPIPB9, NPM1P25,
NPM1P49, NPM2, NPRL2, NR1D1, NR2C2AP, NR4A2, NRBF2, NRBF2P3, NSRP1P1, NTAN1P2, NTAQ1, NTHL1, NTMT1, NUAK2, NUCB2, NUDT13, NUDT17, NUDT18, NUDT2, NUDT7, NUGGC, NUP210P3, NUP62CL, NUPR2, NXF5,
NXPE1, NXPE4, NXT2, OAS1, OAS2, OBP2A, OCLM, ODAD3, ODF1, OGFOD1P1, OGFOD2, OMA1, OOEP, OPN1SW, OR10A2, OR10A4, OR10A5, OR13A1, OR2A20P, OR2A4, OR2A9P, OR2AG1, OR2AG2, OR2D3, OR3A1,
OR3A2, OR3A3, OR6A2, OR7E14P, OR7E29P, OR7E36P, OR7E38P, OR7M1P, OSBPL10, OSBPL3, OSCP1, OSR2, OSTC, OTUD1, OVGP1, OVOL1, OXCT2, OXSM, P2RX1, P2RX5, P2RY10, P2RY8, P4HA2, PA2G4P4, PABPC1P1,
PABPC1P3, PACC1, PAEP, PAIP1P1, PAIP2B, PAK6, PALM2AKAP2, PAOX, PAQR6, PARD6A, PARM1, PARP1P1, PARP3, PARP4P2, PARS2, PASK, PATL2, PAX5, PCDHGB9P, PCED1B, PDCD1LG2, PDCL3P4, PDE4A, PDE4B, PDE6G,
PDGFRL, PDIA5, PDIK1L, PDK1, PDLIM1P4, PDZRN4, PECAM1, PELI1, PEX11B, PEX12, PEX3, PFN4, PGAM1P10, PGAM1P11, PGAM2, PGAP2, PGAP3, PGBD4P3, PGM3, PHACTR3, PHB1P15, PHB1P19, PHETA2, PHKG1, PHYHD1,
PIGBOS1, PIGCP1, PIGF, PIGH, PIGHP1, PIGK, PIGT, PIGV, PIK3CG, PIM2, PINX1, PIP4K2C, PIP5K1B, PIP5KL1, PJVK, PKD1L1, PKHD1L1, PKMP5, PLA2G15, PLA2G1B, PLA2G2D, PLAAT2, PLAAT3, PLAAT4, PLAC8,
PLEK, PLEKHB1, PLEKHF2, PLEKHG7, PLGLB1, PLGLB2, PLP2, PLPP5, PM20D1, PMAIP1, PMEL, PMM1, PMS2P4, PMS2P5, PMS2P7, PMVK, PNLDC1, PNOC, PNPLA4, PNPLA7, POC1B-GALNT4, POC5, POLR3B, POLR3F, POM121L14P,
POP5, PORCN, POU2AF1, POU2AF3, POU2F2, POU4F1, POU5F1P6, PPARGC1A, PPCDC, PPFIBP2, PPIAP16, PPIAP2, PPIAP22, PPIB, PPIEL, PPP1R11, PPP1R16B, PPP1R2B, PPP1R3G, PQBP1, PRAME, PRAMENP, PRB1, PRCD, PRCP,
PRDM1, PRDX4, PREB, PRELID3BP11, PRELID3BP6, PRICKLE1, PRICKLE4, PRIMPOL, PRKCD, PRMT1P1, PROCA1, PRPF18, PRR15L, PRR29, PRSS16, PRSS21, PRSS30P, PRUNE1, PRUNE1P1, PSAT1, PSAT1P1, PSEN2, PSMA8, PSMC1P1, PSMC1P2,
PSMD4P1, PSME2P2, PSPC1P2, PTCHD3P1, PTER, PTGES3L-AARSD1, PTK2B, PTP4A1P3, PTP4A2P1, PTPN20, PTPN22, PTPN2P1, PTPN6, PTPRN2, PUDP, PUS3, PYCR1, QPCT, QRSL1P3, R3HCC1, RAB26, RAB30, RAB36, RAB39B, RAB3D,
RAB42, RAB9A, RAB9B, RABGGTA, RAC2, RAD17, RAD17P2, RAD51B, RALGPS2, RAMACL, RAMP2, RANGRF, RAPGEF3, RARS2, RASGRF1, RASGRP3, RASSF6, RBBP4P1, RBBP4P4, RBKS, RBM11, RBM22P5, RBM45, RBMXP1, RBMXP2,
RCBTB2, RFESD, RFPL3S, RFPL4AL1, RGL3, RGPD1, RGPD2, RGS1, RGS13, RGS17P1, RGS2, RHBDD1, RHCE, RHEBL1, RHOH, RINT1, RIOX2, RIPK3, RLBP1, RLN1, RLN2, RMDN2, RNASE4, RNASE6, RNASE8,
RNF113A, RNF133, RNF148, RNF168, RNF2P1, RNF32, RNFT1P3, RNLS, ROR2, RPL10P14, RPL12P21, RPL15P2, RPL17P50, RPL21P111, RPL21P32, RPL21P40, RPL21P43, RPL21P5, RPL23AP25, RPL23AP6, RPL23AP8, RPL23AP91, RPL23AP95, RPL29P23, RPL31P11,
RPL32P29, RPL34P6, RPL35P9, RPL36A-HNRNPH2, RPL36AL, RPL37P1, RPL39P5, RPL3P1, RPL3P10, RPL3P11, RPL3P12, RPL3P2, RPL3P3, RPL3P5, RPL3P7, RPL3P8, RPL3P9, RPL5P34, RPL5P8, RPL7AP60, RPL7P42, RPL7P49, RPL7P52, RPL8P2, RPL9P2,
RPLP1P11, RPLP1P6, RPN2, RPP25L, RPP40, RPS16P5, RPS16P9, RPS24P12, RPS26P13, RPS2P32, RPS3AP15, RPS4XP22, RPSAP16, RPSAP36, RPSAP69, RPSAP70, RRN3P2, RSPH1, RSPH4A, RSPH9, RTKN, RTN4IP1, RTP4, RTTN, RUBCN,
RWDD2A, RWDD2B, RWDD3, S100Z, S1PR2, SAMD12, SAMD7, SAMSN1, SAT2, SAXO1, SAXO2, SAXO4, SCAMP2, SCAMP5, SCAND3, SCAPER, SCFD2, SCGB2B3P, SCNN1B, SDAD1P1, SDC1, SDF2, SDF2L1, SDHAF3, SDHAP2,
SDHAP3, SDK2, SDR42E2, SEC11C, SEC14L1, SEC14L1P1, SEC23B, SEC24A, SEC62, SEL1L, SEL1L3, SELENOK, SELENOM, SELENOS, SELPLG, SEMA4A, SEPTIN10, SERGEF, SERPINF2, SERPINI1, SERTAD3, SETBP1, SETD9, SETP9, SFMBT2,
SFR1, SFT2D1, SFTA2, SFXN4, SH2D4A, SH3BGR, SHBG, SHISA2, SIK1, SIL1, SIRAL1, SIRT4, SIT1, SKAP1, SKP1P1, SLAMF1, SLAMF6, SLAMF7, SLC10A1, SLC10A3, SLC10A7, SLC12A3, SLC15A2, SLC16A11, SLC16A14,
SLC16A6, SLC17A9, SLC1A4, SLC20A1P2, SLC25A17, SLC25A19, SLC25A20, SLC25A24P1, SLC25A35, SLC25A6P2, SLC26A5, SLC26A6, SLC29A3, SLC31A2, SLC33A1, SLC35A2, SLC35B1, SLC35B3, SLC35C1, SLC35F2, SLC38A5, SLC39A11, SLC41A2, SLC43A1, SLC44A3,
SLC46A3, SLC47A1, SLC50A1, SLC5A2, SLC66A3, SLC6A9, SLC7A7, SLC9A9, SLC9C1, SLCO4A1, SLFN11, SLFN13, SMAP2, SMCO1, SMDT1, SMIM1, SMIM11, SMIM18, SMIM20, SMOC1, SMPDL3B, SMYD3, SMYD5, SNAPC5P1, SNHG33,
SNRPCP19, SNRPCP3, SNX18P23, SNX22, SNX25, SOHLH2, SOX30, SP140, SPACA5, SPAG1, SPAG4, SPAG6, SPAG8, SPATA24, SPATA32, SPATA45, SPATS2, SPCS1, SPCS2, SPCS2P1, SPCS2P3, SPCS2P4, SPCS3, SPDYA, SPDYE2B,
SPDYE8, SPESP1, SPIC, SPIN2B, SPMIP6, SPRYD3, SPTBN2, SQOR, SRBD1, SRP54, SRP54-AS1, SRP72P2, SRPRA, SRPRB, SRR, SRSF10P1, SS18L2, SSPN, SSR4, SSR4P1, ST14, ST20-MTHFS, ST3GAL1P1, ST3GAL6, ST6GAL1,
ST6GALNAC4, STAG3L4, STAP1, STARD5, STBD1, STN1, STOX1, STT3A, STX11, STX5, STYXL1, SUCLA2P1, SUCLG2, SUGT1P2, SUMO2P17, SUSD3, SUV39H1, SVIL2P, SWI5, SWT1, SYCP2, SYNGR4, SYNJ2BP-COX16, SYTL3, SYVN1,
TAF12, TAF4B, TAF7L, TAF9BP1, TAGAP, TAPBPL, TAS1R1, TAS1R3, TAS2R12P, TAS2R14, TAS2R42, TAS2R9, TASP1, TATDN1P1, TBC1D19, TBC1D22B, TBC1D25, TBC1D27P, TBC1D9, TBCEL, TBX15, TBX21, TBXAS1, TCEANC, TCN2,
TCP10L, TCP11, TCTN3, TDRD15, TDRKH, TEC, TECR, TECRP1, TECTA, TEKT3, TEKT4, TEKT5, TEN1, TENT5C, TESK2, TET1, TEX12, TEX14, TEX264, TFB2M, TGDS, TGFB3, TGFBR3L, TGM4, THAP1,
THAP12P3, THAP3, THAP9, THEM5, THEMIS2, THG1L, THNSL1, THTPA, TICAM2, TIFA, TIGD6, TIGD7, TIGIT, TIMD4, TIMM17B, TIMM9, TKTL1, TLCD4, TLCD4-RWDD3, TLDC2, TLE1, TLE1P1, TLR1, TLR10, TLR6,
TLR7, TLR9, TM7SF2, TMBIM4, TMC3, TMCC3, TMCO4, TMED1, TMED10, TMED9, TMEM101, TMEM117, TMEM120A, TMEM125, TMEM140, TMEM143, TMEM14A, TMEM150A, TMEM156, TMEM177, TMEM179B, TMEM187, TMEM198, TMEM205, TMEM208,
TMEM214, TMEM216, TMEM218, TMEM234, TMEM243, TMEM244, TMEM254, TMEM255A, TMEM258, TMEM31, TMEM35B, TMEM39A, TMEM39B, TMEM50B, TMEM52, TMEM52B, TMEM59, TMEM74, TMEM79, TMEM81, TMIGD3, TMPRSS11CP, TMT1A, TNFRSF13B, TNFRSF13C,
TNFRSF17, TNFRSF18, TNFSF8, TNK1, TNN, TNNC2, TNNI2, TOB2P1, TOE1, TOMM20L, TOMM40L, TP53INP1, TP53TG3B, TP73, TPD52, TPI1P2, TPM3P8, TPMTP1, TPTE2, TRAF3IP3, TRAF6, TRAM2, TRANK1, TRAPPC2B, TRAPPC6A,
TREML2, TREX1, TRGV3, TRIB1, TRIM32, TRIM39, TRIM47, TRIM55, TRIM61, TRMO, TRMT10A, TRPT1, TRPV2, TRPV3, TSC22D3, TSGA10, TSHR, TSHZ2, TSPAN31, TSTD1, TSTD3P, TTC12, TTC22, TTC27, TTC3P1,
TTC41P, TTC9B, TTLL1, TUBA4A, TUBA4B, TUBG2, TUFT1, TULP2, TUT1, TVP23B, TVP23C, TVP23C-CDRT4, TVP23CP2, TXLNB, TXNDC11, TXNDC15, TXNDC5, TYW1, TYW1B, UAP1, UBA52P7, UBA52P8, UBA7, UBBP1, UBBP2,
UBE2J1, UBE2QL1, UBE3AP2, UFL1, UFSP2, UGT2B15, UGT2B17, UGT3A2, ULBP3, UMAD1, UMODL1, UPRT, UQCRHL, URGCP-MRPS24, USF1P1, USP17L15, USP18, USP40, UTS2, VAMP1, VAMP5, VCAM1, VCPKMT, VDAC2P3, VDR,
VILL, VN1R1, VNN2, VPREB3, VPS26AP1, VPS26BP1, VSIR, VSX1, VWA7, WASF5P, WASHC3, WBP2NL, WDFY4, WDR25, WDR45, WDR53, WDR64, WDSUB1, WFDC2, WFIKKN2, WFS1, WHRN, WIPI1, WNT10A, WNT10B,
WNT4, WNT5B, WWOX, XBP1, XBP1P1, XCR1, XK, XKR6, XKR8, XKRX, XRCC4, YIPF1, YIPF2, YPEL5, YWHAEP7, YWHAQP6, YY2, ZBED8, ZBP1, ZBTB38, ZBTB39, ZBTB49, ZBTB9, ZC2HC1B, ZC2HC1C,
ZC3H11B, ZCCHC7, ZCWPW2, ZDHHC23, ZFAND1, ZFAND2A, ZFAND6P1, ZFP69B, ZFP92, ZHX2, ZKSCAN8P1, ZMYND12, ZNF132, ZNF138, ZNF155, ZNF165, ZNF17, ZNF177, ZNF182, ZNF184, ZNF204P, ZNF215, ZNF222, ZNF256, ZNF275,
ZNF280B, ZNF30, ZNF322P1, ZNF33BP1, ZNF34, ZNF35, ZNF355P, ZNF404, ZNF41, ZNF420, ZNF425, ZNF433, ZNF443, ZNF449, ZNF473, ZNF491, ZNF497, ZNF540, ZNF547, ZNF550, ZNF565, ZNF57, ZNF576, ZNF587P1, ZNF597,
ZNF600, ZNF613, ZNF625-ZNF20, ZNF630, ZNF658, ZNF658B, ZNF670, ZNF671, ZNF691, ZNF705EP, ZNF709, ZNF729, ZNF749, ZNF75D, ZNF76, ZNF763, ZNF77, ZNF79, ZNF804A, ZNF805, ZNF807P, ZNF816, ZNF816-ZNF321P, ZNF830, ZNF852,
ZNF860, ZNRD2, ZP1, ZPBP2, ZPR1P1, ZRSR2P1, ZSCAN16, ZSCAN21, ZSCAN26, ZSCAN31, ZSCAN32, ZSCAN5B, ZSCAN9, ZSWIM3, ZW10
